# Adverse reaction to drug

Organism: Homo sapiens
Source: DisGeNET, curated associations
Class: Pathologic Function

Associated genes (84):
- ABCB1 (ATP binding cassette subfamily B member 1): score 0.50; CTD; 4 papers
- NAT1 (N-acetyltransferase 1): score 0.30; CTD; 1 papers
- NAT2 (N-acetyltransferase 2): score 0.30; CTD; 2 papers
- ACHE (acetylcholinesterase (Yt blood group)): score 0.30; CTD; 1 papers
- ADORA1 (adenosine A1 receptor): score 0.30; CTD; 1 papers
- ADORA2A (adenosine A2a receptor): score 0.30; CTD; 1 papers
- AFM (afamin): score 0.30; CTD; 1 papers
- AHSG (alpha 2-HS glycoprotein): score 0.30; CTD; 1 papers
- ALB (albumin): score 0.30; CTD; 2 papers
- AMBP (alpha-1-microglobulin/bikunin precursor): score 0.30; CTD; 1 papers
- ATIC (5-aminoimidazole-4-carboxamide ribonucleotide formyltransferase/IMP cyclohydrolase): score 0.30; CTD; 1 papers
- B2M (beta-2-microglobulin): score 0.30; CTD; 1 papers
- BCHE (butyrylcholinesterase): score 0.30; CTD; 1 papers
- C3 (complement C3): score 0.30; CTD; 1 papers
- CLU (clusterin): score 0.30; CTD; 2 papers
- ABCC2 (ATP binding cassette subfamily C member 2): score 0.30; CTD; 3 papers
- CP (ceruloplasmin): score 0.30; CTD; 1 papers
- CSF2 (colony stimulating factor 2): score 0.30; CTD; 1 papers
- CSF3 (colony stimulating factor 3): score 0.30; CTD; 2 papers
- CST3 (cystatin C): score 0.30; CTD; 1 papers
- CYP1A2 (cytochrome P450 family 1 subfamily A member 2): score 0.30; CTD; 1 papers
- CYP2C8 (cytochrome P450 family 2 subfamily C member 8): score 0.30; CTD; 1 papers
- CYP2C9 (cytochrome P450 family 2 subfamily C member 9): score 0.30; CTD; 3 papers
- CYP2D6 (cytochrome P450 family 2 subfamily D member 6 (gene/pseudogene)): score 0.30; CTD; 1 papers
- CYP2E1 (cytochrome P450 family 2 subfamily E member 1): score 0.30; CTD; 1 papers
- DHFR (dihydrofolate reductase): score 0.30; CTD; 1 papers
- EPHA7 (EPH receptor A7): score 0.30; CTD; 1 papers
- EPHX2 (epoxide hydrolase 2): score 0.30; CTD; 1 papers
- FGA (fibrinogen alpha chain): score 0.30; CTD; 1 papers
- GC (GC vitamin D binding protein): score 0.30; CTD; 1 papers
- NR3C1 (nuclear receptor subfamily 3 group C member 1): score 0.30; CTD; 1 papers
- GSTA1 (glutathione S-transferase alpha 1): score 0.30; CTD; 1 papers
- HLA-B (major histocompatibility complex, class I, B): score 0.30; CTD; 6 papers
- HLA-C (major histocompatibility complex, class I, C): score 0.30; CTD; 1 papers
- HMGB1 (high mobility group box 1): score 0.30; CTD; 1 papers
- HMOX1 (heme oxygenase 1): score 0.30; CTD; 1 papers
- HP (haptoglobin): score 0.30; CTD; 1 papers
- HPX (hemopexin): score 0.30; CTD; 1 papers
- HTR2B (5-hydroxytryptamine receptor 2B): score 0.30; CTD; 1 papers
- IGF1 (insulin like growth factor 1): score 0.30; CTD; 1 papers
- IGFBP1 (insulin like growth factor binding protein 1): score 0.30; CTD; 1 papers
- IL3 (interleukin 3): score 0.30; CTD; 1 papers
- LCN2 (lipocalin 2): score 0.30; CTD; 1 papers
- KITLG (KIT ligand): score 0.30; CTD; 1 papers
- ABCC1 (ATP binding cassette subfamily C member 1 (ABCC1 blood group)): score 0.30; CTD; 1 papers
- MTHFR (methylenetetrahydrofolate reductase): score 0.30; CTD; 11 papers
- MTR (5-methyltetrahydrofolate-homocysteine methyltransferase): score 0.30; CTD; 2 papers
- MTRR (5-methyltetrahydrofolate-homocysteine methyltransferase reductase): score 0.30; CTD; 1 papers
- NFE2L2 (NFE2 like bZIP transcription factor 2): score 0.30; CTD; 1 papers
- ORM1 (orosomucoid 1): score 0.30; CTD; 1 papers
- SERPINA1 (serpin family A member 1): score 0.30; CTD; 1 papers
- PLG (plasminogen): score 0.30; CTD; 1 papers
- PPARA (peroxisome proliferator activated receptor alpha): score 0.30; CTD; 1 papers
- PTGS2 (prostaglandin-endoperoxide synthase 2): score 0.30; CTD; 1 papers
- REN (renin): score 0.30; CTD; 1 papers
- SHMT1 (serine hydroxymethyltransferase 1): score 0.30; CTD; 1 papers
- SLC19A1 (solute carrier family 19 member 1): score 0.30; CTD; 1 papers
- SLCO2A1 (solute carrier organic anion transporter family member 2A1): score 0.30; CTD; 1 papers
- SOD1 (superoxide dismutase 1): score 0.30; CTD; 1 papers
- SPP1 (secreted phosphoprotein 1): score 0.30; CTD; 1 papers
- TCN2 (transcobalamin 2): score 0.30; CTD; 1 papers
- TF (transferrin): score 0.30; CTD; 1 papers
- THBD (thrombomodulin): score 0.30; CTD; 1 papers
- TLR1 (toll like receptor 1): score 0.30; CTD; 1 papers
- TLR2 (toll like receptor 2): score 0.30; CTD; 1 papers
- TOP1 (DNA topoisomerase I): score 0.30; CTD; 1 papers
- TTR (transthyretin): score 0.30; CTD; 1 papers
- TYMS (thymidylate synthetase): score 0.30; CTD; 4 papers
- CES2 (carboxylesterase 2): score 0.30; CTD; 1 papers
- CACNA1H (calcium voltage-gated channel subunit alpha1 H): score 0.30; CTD; 1 papers
- ABCG2 (ATP binding cassette subfamily G member 2 (JR blood group)): score 0.30; CTD; 1 papers
- HOMER1 (homer scaffold protein 1): score 0.30; CTD; 1 papers
- ABCC4 (ATP binding cassette subfamily C member 4 (PEL blood group)): score 0.30; CTD; 1 papers
- SLC34A2 (solute carrier family 34 member 2): score 0.30; CTD; 1 papers
- SLCO1B1 (solute carrier organic anion transporter family member 1B1): score 0.30; CTD; 1 papers
- PLK2 (polo like kinase 2): score 0.30; CTD; 1 papers
- HAVCR1 (hepatitis A virus cellular receptor 1): score 0.30; CTD; 3 papers
- UGT1A1 (UDP glucuronosyltransferase family 1 member A1): score 0.30; CTD; 1 papers
- MOCOS (molybdenum cofactor sulfurase): score 0.30; CTD; 1 papers
- VKORC1 (vitamin K epoxide reductase complex subunit 1): score 0.30; CTD; 1 papers
- ARID5B (AT-rich interaction domain 5B): score 0.30; CTD; 1 papers
- ABCC12 (ATP binding cassette subfamily C member 12): score 0.30; CTD; 1 papers
- HSPB6 (heat shock protein family B (small) member 6): score 0.30; CTD; 1 papers
- COMMD1 (copper metabolism domain containing 1): score 0.30; CTD; 1 papers

UMLS: C0041755
